# THAP11 (THAP domain containing 11) (part 3 of 5)

Organism: Homo sapiens
Source: UniBind robust binding sites
Method: ChIP-seq peaks with a well-placed motif match, within 1000 bases of a transcription start site; from most of the collection's experiments

Genes with a site, most supported first, continued:
USP12, ENSG00000230641, RPL21, ENSG00000234772, ENSG00000275294, RASL11A, ENSG00000229609, GTF3A, MTIF3, ENSG00000289827, ENSG00000186184, GSX1, LINC00543, LINC00572, USPL1, ENSG00000237879, B3GLCT, FRY, ENSG00000237637, N4BP2L1, PDS5B, RFC3, NBEA, CCDC169, CCDC169-SOHLH2,
PROSER1, NHLRC3, ENSG00000215483, FOXO1, SLC25A15, SUGT1P3, WBP4, RGCC, DNAJC15, NUFIP1, GPALPP1, SNORA31B, TPT1, ENSG00000170919, SUCLA2, SUCLA2-AS1, NUDT15, MED4, RB1, RB1-DT, LPAR6, FNDC3A, AL161421.1, MLNR, CDADC1,
ENSG00000288743, RCBTB1, ENSG00000176882, ENSG00000176124, DLEU2, ENSG00000275559, ENSG00000276089, RNASEH2B, ENSG00000233672, ATP7B, ALG11, UTP14C, NEK5, LOC101929657, NEK3, MRPS31P5, VPS36, CKAP2, CKAP2-DT, ENSG00000291255, SUGT1, SUGT1-DT, CNMD, MIR759, TDRD3,
ENSG00000230142, BORA, MZT1, DIS3, PIBF1, AL353660.1, AL139230.1, TBC1D4, UCHL3, ENSG00000261553, LMO7, ENSG00000178734, ENSG00000223458, RPL7P44, CLN5, ENSG00000283208, MYCBP2, LOC127898562, POU4F1, SPRY2, MIR17HG, ENSG00000292285, ENSG00000289878, TGDS, ABCC4,
DZIP1, DNAJC3, DNAJC3-DT, UGGT2, MBNL2, IPO5, STK24, ENSG00000224418, ENSG00000285448, TM9SF2, ENSG00000203441, AL137139.2, AL355338.1, PCCA, ENSG00000274605, GGACT, TMTC4, ENSG00000289594, TPP2, ERCC5, LIG4, ABHD13, RAB20, CARS2, PRECSIT,
ANKRD10, AL442128.2, MCF2L, ENSG00000235280, ENSG00000289354, F10, PROZ, GRTP1, CDC16, UPF3A, TTC5, AL356019.1, ENSG00000238344, CCNB1IP1, PARP2, AL355075.4, RPPH1, TEP1, RNA5SP382, PIP4P1, PNP, RPS26P9, ANG, METTL17, LOC101929718,
NDRG2, AL161668.4, ARHGEF40, ZNF219, SUPT16H, LOC107984643, CHD8, TOX4, RAB2B, TRAV5, TRAV13-1, TRAV13-2, TRAV40, TRAV41, ENSG00000259003, ENSG00000259054, ABHD4, AC243965.2, MRPL52, MMP14, HAUS4, MIR4707, AJUBA, ENSG00000258457, ENSG00000259132,
PSMB5, CDH24, LOC105370705, ENSG00000270433, BCL2L2, BCL2L2-PABPN1, AP1G2, DHRS4, DHRS4-AS1, DHRS4L2, DHRS4L1, AL136419.3, DCAF11, FITM1, EMC9, RNF31, PSME2, ENSG00000259529, IRF9, TM9SF1, ENSG00000288820, MDP1, ENSG00000260669, RABGGTA, AL096870.6,
AL096870.8, SDR39U1, ENSG00000258744, STXBP6, NOVA1, NOVA1-DT, PRKD1, ENSG00000287142, COCH, HECTD1, HEATR5A, HEATR5A-DT, ENSG00000258474, RNU6-8, EGLN3, EAPP, RPL23AP8, CFL2, BAZ1A, BAZ1A-AS1, SRP54, ENSG00000258704, NFKBIA, INSM2, RALGAPA1,
LINC00609, MBIP, AL132857.1, SLC25A21, SLC25A21-AS1, ENSG00000258591, GEMIN2, TRAPPC6B, FBXO33, LOC105370460, DORIP1, ENSG00000258633, FANCM, LRR1, ENSG00000258568, ENSG00000278009, DNAAF2, KLHDC2, RN7SL3, ARF6, RNU6-189P, ENSG00000214900, RN7SKP193, VCPKMT, DMAC2L,
CDKL1, AL359397.1, MAP4K5, ATL1, SAV1, ENSG00000289866, NIN, PYGL, TMX1, FRMD6, ENSG00000258537, RTRAF, TXNDC16, GPR137C, ERO1A, PSMC6, STYX, FERMT2, AL352979.4, DDHD1, DDHD1-DT, AL163953.1, MIR5580, BMP4, CDKN3,
CNIH1, CGRRF1, GCH1, MAPK1IP1L, FBXO34, FBXO34-AS1, ATG14, NAA30, CCDC198, ARMH4, ACTR10, PSMA3, ENSG00000180189, ARID4A, PSMA3-AS1, TOMM20L, ENSG00000258658, JKAMP, L3HYPDH, PCNX4, PCNX4-DT, PPM1A, AL049874.3, SIX1, HIF1A,
ENSG00000258777, ENSG00000288928, SNAPC1, ESR2, AL161756.1, AKAP5, SPTB, CHURC1-FNTB, CHURC1, RAB15, LINC02324, FUT8, ENSG00000276116, PALS1, TMEM229B, PLEKHH1, PIGH, ARG2, ZFYVE26, ZFP36L1, ENSG00000289626, ACTN1, ACTN1-DT, DCAF5, CCDC177,
ENSG00000259033, COX16, MAP3K9-DT, PCNX1, AC004825.2, AC004817.3, SIPA1L1, MIR7843, DPF3, AC005280.1, RIOX1, ENSG00000258408, ACOT6, AC005225.2, PNMA1, ZNF410, BBOF1, ENTPD5, ABCD4, SYNDIG1L, LTBP2, RPS6KL1, PGF, EIF2B2, MLH3,
ACYP1, ZC2HC1C, AF111167.1, ENSG00000289340, FOS, JDP2, ENSG00000259319, BATF, FLVCR2, TGFB3, GPATCH2L, AC016526.4, ENSG00000288762, ENSG00000243225, TMED8, SAMD15, ISM2, SPTLC2, ENSG00000284959, AL136040.2, GTF2A1, GTF2A1-AS1, STON2, HISLA, PTPN21,
ZC3H14, FOXN3, FOXN3-AS1, CALM1, ENSG00000287663, LINC02321, CCDC88C, CCDC88C-DT, PPP4R3A, ENSG00000279286, TRIP11, ATXN3, CPSF2, NDUFB1, RIN3, GOLGA5, CHGA, ITPK1, AL132642.1, SERPINA10, SERPINA1, SERPINA11, DICER1, DICER1-AS1, BDKRB2,
ENSG00000258691, ENSG00000259059, LINC02299, CCNK, SETD3, CCDC85C, AL160313.1, CYP46A1, EML1, ENSG00000271198, EVL, YY1, ENSG00000258982, WARS1, WDR25, DLK1, ENSG00000225746, ENSG00000276225, MIR654, MIR300, MIR376B, MIR376A2, MIR376A1, LOC100128373, ENSG00000258404,
HSP90AA1, WDR20, MOK, ZNF839, CINP, TECPR2, ANKRD9, MIR4309, AL132801.1, TRAF3, TRMT61A, ENSG00000260285, BAG5, COA8, ENSG00000256500, KLC1, ZFYVE21, XRCC3, ATP5MJ, KIF26A, ENSG00000258748, ENSG00000289840, TMEM179, ADSS1, SIVA1,
AL583722.2, AKT1, ZBTB42, ENSG00000279140, VESTAR, CEP170B, CLBA1, NUDT14, ENSG00000257622, PACS2, BRF1, ENSG00000279495, TEX22, MTA1, MTA1-DT, CRIP1, ENSG00000257341, TEDC1, ENSG00000254279, IGHV4-4, IGHVII-26-2, IGHV3-30, IGHV4-30-2, IGHV4-59, IGHV4-80,
HERC2P2, ENSG00000276141, ENSG00000290399, LOC283683, NIPA1, NIPA2, TUBGCP5, SNRPN, ENSG00000214265, SNURF, LINC00929, OCA2, ENSG00000248334, GOLGA8M, ENSG00000271616, ENSG00000291258, NSMCE3, TJP1, AC022613.2, MTMR10, ENSG00000259720, OTUD7A, FMN1, KATNBL1, NOP10,
NUTM1, LPCAT4, GOLGA8A, GOLGA8B, ZNF770, CDIN1, MEIS2, TSLIG3B, RASGRP1, AC022196.1, THBS1, FSIP1, LOC105370941, EIF2AK4, ENSG00000259409, BMF, ENSG00000137843, ANKRD63, INAFM2, DISP2, ENSG00000289148, IVD, CHST14, CCDC32, RPUSD2,
RMDN3, GCHFR, RHOV, ENSG00000274798, VPS18, DLL4, CHAC1, INO80, NDUFAF1, RTF1, RPAP1, TYRO3, ENSG00000259838, LOC105370791, AC073657.1, MAPKBP1, JMJD7-PLA2G4B, JMJD7, AC020659.2, EHD4, PLA2G4E-AS1, TMEM87A, GANC, ZNF106, SNAP23,
UBR1, TMEM62, TP53BP1, MAP1A, MFAP1, CTDSPL2, ENSG00000259595, B2M, PATL2, SORD, SHF, AC051619.8, AFG2B, COXFA4L3, ENSG00000259354, SQOR, LOC105370802, SLC12A1, MYEF2, CTXN2, SECISBP2L, GALK2, COPS2, ENSG00000259467, DTWD1,
FAM227B, SLC27A2, GABPB1, ENSG00000244879, GABPB1-IT1, AHCYP7, USP8, TRPM7, LOC128092252, SPPL2A, AP4E1, ENSG00000273674, SCG3, RNU6-90P, MAPK6, LEO1, MAPK6-DT, GNB5, ENSG00000259577, MYO5C, MYO5A, ATOSA, RSL24D1, RAB27A, AC018926.2,
PIGB, PIGBOS1, PRTG, ENSG00000259369, NEDD4, TEX9, ZNF280D, AC025271.3, ALDH1A2, AC084781.1, SLTM, RNF111, FAM81A, BNIP2, ENSG00000259238, ENSG00000240163, ICE2, RORA-AS1, ENSG00000259564, VPS13C, ENSG00000259251, C2CD4A, Metazoa_SRP, TLN2, TPM1,
ENSG00000259498, RPS27L, APH1B, HERC1, DAPK2, CSNK1G1, PCLAF, ENSG00000259316, OAZ2, SPG21, SLC51B, CILP, PARP16, RNU5A-1, RNU5B-1, IGDCC3, DPP8, HACD3, SLC24A1, INTS14, DENND4A, ENSG00000289992, DIS3L, DIS3L-AS1, TIPIN,
SNAPC5, MIR4512, SNORD16, SNORD18A, SMAD6, AAGAB, IQCH, MAP2K5, MAP2K5-DT, RNU6-1, PIAS1, CLN6, ENSG00000260007, GLCE, KIF23, KIF23-AS1, ENSG00000245750, TLE3, AC026583.1, UACA, LRRC49, LARP6, KRT8P9, THSD4, CT62,
ENSG00000260173, LINC02259, ADPGK, ADPGK-AS1, NPTN, CD276, LOXL1, LOXL1-AS1, AC090826.2, ENSG00000275527, CYP1A1, SCAMP2, FAM219B, COX5A, COMMD4, MAN2C1, ENSG00000260274, PTPN9, SNUPN, SNX33, ENSG00000246877, LOC101929408, ENSG00000187812, ENSG00000291009, TMEM266,
ETFA, RCN2, AC090181.2, LINGO1, TBC1D2B, SH2D7, CIB2, SKIC8, AC090607.5, ENSG00000259474, HYKK, LOC646938, CTSH, ANKRD34C-AS1, AC021483.1, MTHFS, AC015871.7, ENSG00000288592, ZFAND6, MESD, TLNRD1, ENSG00000277782, MEX3B, EFL1, SAXO2,
UBE2Q2P6, ENSG00000290946, RPS17, ENSG00000278013, ENSG00000284803, AP3B2, C15orf40, ENSG00000260608, ENSG00000288850, BTBD1, MIR4515, UBE2Q2P7, AC136698.1, ENSG00000290688, WDR73, ENSG00000286505, PDE8A, ENSG00000291212, KLHL25, DET1, ENSG00000173867, AEN, ISG20, MFGE8, ENSG00000260123,
FANCI, ENSG00000279708, MIR9-3HG, AC133637.2, RHCG, TICRR, KIF7, MESP1, MESP2, ANPEP, SEMA4B, GDPGP1, CIB1, ENSG00000284626, TTLL13, ENSG00000261147, NGRN, ENSG00000275674, RN7SL736P, GABARAPL3, RN7SL363P, MAN2A2, UNC45A, HDDC3, RCCD1,
ENSG00000258384, PRC1, ENSG00000258665, ENSG00000258527, AC106028.2, AC106028.4, ENSG00000289200, ENSG00000272888, ENSG00000288872, CHD2, MIR3175, ENSG00000257060, MCTP2, AC012409.1, NR2F2, MIR1469, ARRDC4, LINC02351, AC118658.1, LUNAR1, SYNM, ENSG00000259475, TTC23, LRRC28, AC015660.2,
ADAMTS17, ALDH1A3-AS1, SELENOS, SNRPA1, SNRPA1-DT, PCSK6, PCSK6-AS1, ENSG00000289271, TM2D3, ENSG00000289028, TARS3, DDX11L10, POLR3K, SNRNP25, MPG, NPRL3, FAM234A, AXIN1, MRPL28, RAB11FIP3, PIGQ, NHLRC4, RAB40C, MCRIP2, WDR90,
ENSG00000228201, RHOT2, RHBDL1, FBXL16, Z97653.1, ANTKMT, HAGHL, CCDC78, CIAO3, MSLN, RPUSD1, CHTF18, SSTR5, SSTR5-AS1, BAIAP3, UNKL, PERCC1, ENSG00000279930, CLCN7, CRAMP1, IFT140, JPT2, MAPK8IP3, NUBP2, SPSB3,
HAGH, FAHD1, GFER, SYNGR3, AC005606.2, ZNF598, NHERF2, RAB26, E4F1, ECI1, RNPS1, ENSG00000260778, ABCA3, ABCA17P, CCNF, TEDC2, ENSG00000260874, AC106820.4, ATP6V0C, ENSG00000259784, ENSG00000215154, LOC652276, KCTD5, ENSG00000279901, PRSS33,
PRSS22, AC003965.2, KREMEN2, PAQR4, ENSG00000289281, TNFRSF12A, CLDN6, LOC124900372, IL32, AC108134.3, ZNF205, ENSG00000228146, AJ003147.1, LINC00921, ENSG00000290183, AC025283.2, NAA60, ENSG00000263212, IFT38, DNASE1, CREBBP, ENSG00000288935, GLIS2-AS1, PAM16, HMOX2,
NMRAL1, NUDT16L1, DNAAF8, ANKS3, SEPTIN12, SMIM22, UBN1, GLYR1, PPL, SEC14L5, ALG1, NAGPA, EEF2KMT, VPS51P1, RBFOX1, ENSG00000260338, ABAT, USP7, USP7-AS1, HAPSTR1, NUBP1, ENSG00000289073, SOCS1, RMI2, LOC105371083,
LITAF, ZC3H7A, AC010654.1, CPPED1, ERCC4, PARN, BFAR, NOMO1, PDXDC1, RRN3, ENSG00000260735, AC026401.1, NDE1, MARF1, MIR484, NOMO3, NOMO2, TMC7, ENSG00000260430, SYT17, LOC124903658, VPS35L, GPRC5B, ENSG00000263237, ACSM5,
ACSM2A, ENSG00000274730, ACSM1, THUMPD1, CRYM, ABCA15P, ENSG00000283421, MIR3680-1, ENSG00000258186, ENSG00000291073, METTL9, AC005632.3, PDZD9, MOSMO, AC092119.3, EEF2K, POLR3E, HS3ST2, LOC107984851, USP31, SCNN1G, COG7, LOC124903667, GGA2, UBFD1,
EARS2, NDUFAB1, PLK1, RBBP6, ARHGAP17, ENSG00000260714, ZKSCAN2, ZKSCAN2-DT, AC109449.1, NSMCE1, NSMCE1-DT, KATNIP, GTF3C1, SBK1, LOC124903670, ENSG00000271623, CLN3, ENSG00000261832, ENSG00000271495, PAWRP2, AC145285.2, ATXN2L, AC145285.3, RABEP2, ENSG00000205534,
ENSG00000279583, MIR3680-2, KIF22, MAZ, AC009133.4, AC009133.2, ENSG00000280607, SEZ6L2, ASPHD1, TLCD3B, LOC112694756, ALDOA, AC093512.1, YPEL3, YPEL3-DT, ENSG00000273724, SMG1P5, ZNF48, ZNF771, SEPHS2, ENSG00000261332, ZNF768, ENSG00000278922, ZNF747, ZNF747-DT,
ENSG00000261459, ZNF764, ZNF688, AC002310.2, ENSG00000260678, ENSG00000288983, FBRS, SRCAP-AS1, MIR762HG, MIR4519, ORAI3, SETD1A, AC135048.3, HSD3B7, PRSS36, FUS, TGFB1I1, ENSG00000280132, ENSG00000260472, AC074050.2, CLUHP3, ZNF267, SHCBP1, ENSG00000280376, VPS35,
ORC6, NETO2, ENSG00000260281, PHKB, ITFG1, AC096996.3, ABCC12, LONP2, SIAH1, LOC105371240, ZNF423, CNEP1R1, TENT4B, BRD7, AC007493.2, NKD1, ENSG00000260249, NOD2, LINC02168, SOD1P2, ENSG00000261047, ENSG00000260057, TOX3, CHD9, AKTIP,
LPCAT2, CES1, CES5A, AMFR, OGFOD1, NUDT21, BBS2, MT1E, ENSG00000205361, ENSG00000291095, ENSG00000205360, ENSG00000259923, MT1G, NUP93, NUP93-DT, HERPUD1, NLRC5, RSPRY1, PSME3IP1, ARL2BP, AC009090.1, PLLP, DOK4, AC018552.2, LOC388282,
MMP15, CSNK2A2, CFAP263, SETD6, ENSG00000289004, GOT2, ENSG00000245768, AC012325.1, BEAN1-AS1, ENSG00000260851, TK2, CKLF, CKLF-CMTM1, CMTM3, CMTM4, DYNC1LI2, DYNC1LI2-DT, NAE1, PDP2, RRAD, CES3, ENSG00000280334, PHAF1, TRADD, FBXL8,
HSF4, NOL3, MATCAP1, E2F4, ENSG00000280163, PLEKHG4, LRRC36, KCTD19, TPPP3, ZDHHC1, ATP6V0D1, ATP6V0D1-DT, RIPOR1, CTCF, LOC100505942, CARMIL2, ACD, PARD6A, GFOD2, NRN1L, PSKH1, ENSG00000261884, LCAT, SLC12A4, DPEP2,
AC020978.5, RNU4-30P, AC126773.6, CDH1, TANGO6, UTP4, CHTF8, DERPC, SNTB2, VPS4A, NIP7, COG8, TMED6, ENSG00000259900, NQO1-AS1, NOB1, WWP2, PDXDC2P-NPIPB14P, PDXDC2P, ENSG00000290709, EXOSC6, DDX19B, ENSG00000260537, IL34, ENSG00000260156,
ENSG00000279123, VAC14, CALB2, ZNF23, ENSG00000247324, MARVELD3, AC009097.2, AP1G1, IST1, DHODH, ENSG00000289937, HP, HPR, PMFBP1, ZFHX3-AS1, LINC01572, ENSG00000261227, PSMD7, PSMD7-DT, AC009053.2, PDPR2P, RNU6-237P, GLG1, FA2H, ZNRF1,
AC099508.1, LDHD, AC099508.2, ENSG00000240338, LOC100506281, BCAR1, CHST6, ENSG00000291051, GABARAPL2, AC079414.3, WWOX-AS2, DYNLRB2, ENSG00000259867, ATMIN, ENSG00000260213, C16orf46, ENSG00000245059, BCO1, GAN, ENSG00000289067, CMIP, MIR7854, AC099524.1, ENSG00000289733, ENSG00000197943,
MLYCD, HSDL1, DNAAF1, TAF1C, KLHL36, AC025280.2, KIAA0513, ENSG00000289551, LINC02139, GSE1, RNU1-103P, COX4I1, EMC8, C16orf95, C16orf95-DT, FBXO31, MAP1LC3B, KLHDC4, ENSG00000260498, CA5A, ENSG00000260420, AC134312.6, ZC3H18, ENSG00000289151, SNAI3,
RNF166, CTU2, ENSG00000224888, PIEZO1, APRT, GALNS, TRAPPC2L, CBFA2T3, LINC00304, SLC22A31, ANKRD11, ANKRD11-AS2, LOC128462377, ENSG00000287351, RNU6-430P, CDK10, LINC02166, TCF25, MC1R, DEF8, CENPBD1P, AFG3L1P, DRC4, URAHP, SCGB1C2,
DOC2B, RPH3AL, ENSG00000262294, GEMIN4, DBIL5P, AC087392.5, NXN, ABR, MYO1C, PITPNA, SLC43A2, RILP, ENSG00000262445, RTN4RL1, DPH1, OVCA2, AC090617.10, MIR212, MIR132, HIC1, SMG6, SRR, AC006435.1, METTL16, PAFAH1B1,
CCDC92B, RAP1GAP2, OR1E1, OR1E2, ASPA, TRPV3, EMC6, TAX1BP3, NCBP3, ZZEF1, CYB5D2, ANKFY1, UBE2G1, MYBBP1A, AC118754.2, PELP1, PELP1-DT, AC091153.4, GLTPD2, ENSG00000280254, PLD2, MINK1, RN7SL784P, CHRNE, CAMTA2,
AC004771.3, ENSG00000262678, ZNF594, ZNF594-DT, RABEP1, C1QBP, DERL2, MIS12, SMIM48, RNASEK-C17orf49, BACC1, BCL6B, ENSG00000289977, MIR324, DVL2, ELP5, CTDNEP1, SLC2A4, PLSCR3, NLGN2, TMEM256, ENSG00000262481, TNFSF13, AC016876.3, SENP3,
MPDU1, MPDU1-AS1, SHBG, FXR2, DNAH2, ENSG00000280046, CHD3, ENSG00000214999, ALOXE3, VAMP2, ENSG00000263620, ENSG00000271002, PFAS, RANGRF, ENSG00000271029, KRABD2, AC135178.4, MYH10, CCDC42, CFAP52, STX8, AC015908.2, ENSG00000289964, ZNF18, ENSG00000289910,
LINC02093, HS3ST3A1, AC005224.1, PMP22, LOC124903931, ENSG00000279660, TVP23C, TVP23C-CDRT4, ENSG00000227790, ENSG00000290377, ADORA2B, TTC19, ZSWIM7, PIGL, CENPV, UBB, TRPV2, AC093484.2, ENSG00000239203, SNHG29, ENSG00000277108, RNASEH1P2, CCDC144A, ENSG00000266302, AC104024.3,
MPRIP, AC104024.4, PLD6, RASD1, SREBF1, DRC3, TOM1L2, ALKBH5, FLII, MIEF2, SHMT1, EVPLL, ENSG00000154874, ENSG00000291090, TVP23B, PRPSAP2, ENSG00000289213, ENSG00000265185, B9D1, AC124066.1, RPS2P46, SLC47A1, ALDH3A2, ENSG00000262681, CCDC144CP,
ENSG00000233098, CCDC144NL, USP22, MAP2K3, LINC02693, ENSG00000265233, WSB1, MIR4522, LINC03146, LYRM9, ENSG00000266202, AC061975.1, ENSG00000264029, TMEM97, POLDIP2, VMA12, ENSG00000258924, AC002094.4, ENSG00000279532, H3P41, UNC119, SPAG5, ENSG00000227543, RSKR, AC005726.1,
BLTP2, TLCD1, AC010761.6, TRAF4, AC010761.5, FLOT2, AC024267.6, SEZ6, NUFIP2, TAOK1, AC068025.1, MIR4523, SSH2, AC023389.1, EFCAB5, NSRP1, AC104984.2, hsa-mir-423, MIR423, MIR3184, AC104984.3, BLMH, GOSR1, AC005562.1, ENSG00000248121,
ENSG00000290395, ENSG00000290928, CRLF3, ATAD5, TEFM, ADAP2, AC138207.4, NF1, MIR4733HG, MIR4733, RAB11FIP4, ZNF207, MIR632, CDK5R1, MYO1D, MYO1D-DT, LIG3, RFFL, RAD51D, NLE1, AC022706.1, RASL10B, TAF15, AC015849.2, ENSG00000275944,
CCL3-AS1, LOC101927369, TBC1D3H, LOC105371749, PIGW, MYO19, GGNBP2, ENSG00000275613, ACACA, TADA2A, SYNRG, AC243585.2, AC243571.2, DDX52, NPEPPSP1, MRPL45, SOCS7, AC006449.1, SRCIN1, CISD3, PSMB3, MIR6779, RPL19, FBXL20, AC005288.1,
STARD3, PNMT, MIEN1, IKZF3, GSDMB, ENSG00000265799, SNORD124, MIR6884, MSL1, CASC3, WIPF2, RARA, ENSG00000287644, IGFBP4, CCR7, ENSG00000264488, TBC1D3P7, ENSG00000278954, EIF1, GAST, HAP1, ODAD4, C17orf113, STAT3, COASY,
TUBG1, RETREG3, PLEKHH3, BECN1, PSME3, MIR6781, AARSD1, PTGES3L-AARSD1, RUNDC1, PTGES3L, RPL27, IFI35, RND2, NBR2, NBR1, ENSG00000267002, ENSG00000267340, TMEM106A, ENSG00000279602, LINC00910, ENSG00000288909, ARL4D, ETV4, WHSC1L2P, DUSP3,
CD300LG, MPP2, FAM215A, ENSG00000261514, PPY, LSM12, G6PC3, LOC105371789, HDAC5, HROB, TMUB2, ASB16-AS1, ATXN7L3, SLC25A39, LOC124904009, AC003043.1, FAM171A2, CCDC43, ENSG00000279879, GJC1, EFTUD2, DNAAF19, MIR6784, ACBD4, MAP3K14,
ENSG00000267446, PLEKHM1, ENSG00000264070, ENSG00000280022, LINC02210, LINC02210-CRHR1, CRHR1, MAPT, ENSG00000262539, ENSG00000289729, ARL17B, WNT3, WNT9B, CDC27, ITGB3, ENSG00000259753, EFCAB13, ENSG00000263293, ENSG00000228782, ENSG00000291120, NPEPPS, TBKBP1, TBX21, LRRC46, MRPL10,
SP6, PRR15L, CDK5RAP3, SNX11, SKAP1-AS2, HOXB5, UBE2Z, ENSG00000248278, SNF8, ENSG00000289021, ENSG00000251461, PHOSPHO1, FLJ40194, ZNF652, ZNF652-AS1, NGFR, AC006487.2, NXPH3, SLC35B1, AC015795.1, FAM117A, KAT7, AC027801.1, AC009720.1, ITGA3,
PICART1, PDK2, ENSG00000250282, H1-9P, COL1A1, XYLT2, MRPL27, EME1, LRRC59, RSAD1, CACNA1G, ABCC3, ENSG00000278963, AC091062.1, TOB1, TOB1-AS1, AC005920.4, AC005920.1, AC005920.3, NME2, MBTD1, UTP18, CA10, TOM1L1, AC007638.1,
AC004584.1, COIL, AKAP1, AKAP1-DT, MSI2, ENSG00000286732, ENSG00000280028, MRPS23, CUEDC1, AC015813.4, VEZF1, ENSG00000280233, AC015813.1, DYNLL2, DYNLL2-DT, MKS1, LPO, LOC105371841, TSPOAP1-AS1, SUPT4H1, RNF43, ENSG00000285897, LOC124904154, PPM1E, PRR11,
SKA2, GDPD1, TUBD1, RPS6KB1, LOC100996660, AC025048.7, AC025048.1, USP32, ENSG00000213228, PPM1D, BCAS3, AC005746.3, TBX2, AC005746.2, ENSG00000267280, LINC02875, MED13, ENSG00000289293, METTL2A, TANC2, AC005972.3, CYB561, ACE, MAP3K3, STRADA,
TCAM1P, GH1, PRR29, ERN1, ENSG00000289957, SNORD104, SNHG25, SNORA50C, ENSG00000281311, PECAM1, SMURF2, ENSG00000291117, ENSG00000272400, ENSG00000264057, AMZ2P1, RGS9, CEP112, PRKCA, PSMD12, NOL11, BPTF, ENSG00000237854, LOC124904048, ENSG00000291214, ARSG,
AC007780.1, WIPI1, FAM20A, ABCA6, PRO1804, ABCA5, ENSG00000288605, COG1, VCF1, MTNAP1, CDC42EP4, RPL38, GPR142, RNA5SP448, GPRC5C, NAT9, SLC38A12, FDXR, USH1G, OTOP2, CDR2L, MRPL58, ENSG00000270993, SLC16A5, NT5C,
ENSG00000279035, JPT1, SUMO2, NUP85, MIF4GD, MIF4GD-DT, GRB2, ENSG00000265342, MIR3678, CASKIN2, TSEN54, LLGL2, SMIM5, RECQL5, SAP30BP, AC087289.5, TRIM65, AC087289.2, EVPL, SRP68, GALR2, RNF157, UBALD2, PRPSAP1, AANAT,
UBE2O, ST6GALNAC2, ENSG00000267084, LOC105274304, MXRA7, JMJD6, METTL23, MGAT5B, SEC14L1, AC111182.1, TNRC6C, TMC6, IL40, ENSG00000279886, SOCS3, SOCS3-DT, SCAT1, USP36, TIMP2, LGALS3BP, ENGASE, CBX8, CBX4, LINC01979, CCDC40,
TBC1D16, GAA, EIF4A3, ENSG00000279259, SLC26A11, SGSH, RPTOR, ENSG00000289764, CHMP6, BAIAP2, BAIAP2-DT, MIR1250, TEPSIN, NDUFAF8, SLC38A10, ENSG00000185168, ENSG00000289913, AC139149.1, FSCN2, FAAP100, CCDC137, OXLD1, ARHGDIA, NPB, PCYT2,
MAFG, MILIP, DCXR, DCXR-DT, GPS1, RFNG, FASN, AC129510.1, CSNK1D, ENSG00000287737, AC132872.1, LINC01970, UTS2R, NARF, NARF-AS2, FOXK2, WDR45B, ENSG00000279613, FN3KRP, ENSG00000263063, TBCD, USP14, THOC1, ENSG00000263884, CLUL1,
TYMS, ENSG00000176912, AP001178.1, YES1, AP000894.4, ENSG00000266575, NDC80, METTL4, SMCHD1, CBX3P2, MYL12A, AP005329.3, MYL12B, MYL12-AS1, TGIF1, ENSG00000262001, AP002478.2, AP005203.1, LINC00667, ENSG00000264575, AP001496.2, ZBTB14, PTPRM, RAB12, MTCL1,
ANKRD12, NDUFV2-AS1, TWSG1, TWSG1-DT, AP001033.3, PPP4R1, CHMP1B, IMPA2, ADGRA3P1, ANKRD62, LOC100533852, ENSG00000280302, ENSG00000289550, TUBB6, CEP76, PSMG2, PTPN2, ENSG00000267656, MC5R, ZNF519, ENSG00000283294, ROCK1, GREB1L, GREB1L-DT, ESCO1,
SNRPD1, ABHD3, MIB1, ENSG00000264289, GATA6, GATA6-AS1, ENSG00000289624, CABLES1, RMC1, NPC1, TTC39C, TAF4B, DSC2, ENSG00000265888, DSG2, TTR, DSG2-AS1, B4GALT6, AC017100.1, TRAPPC8, AC009831.1, RNF138, ENSG00000265008, LOC112268208, ENSG00000228835,
KLHL14, MAPRE2, ZNF396, INO80C, ENSG00000267140, ENSG00000289891, GALNT1, RMP24, ENSG00000278986, FHOD3, CELF4, LOC124904288, AC087683.2, SETBP1, SETBP1-DT, SLC14A2, EPG5, PSTPIP2, PIAS2, KATNAL2, HDHD2, MIR4527HG, SMAD2, ENSG00000286583, RNA5SP456,
AC100778.1, AC100778.4, SNORD58A, RPL17-C18orf32, LIPG, ACAA2, SCARNA17, ENSG00000252139, ENSG00000267322, MYO5B, MBD1, CXXC1, SKA1, MRO, ELAC1, ENSG00000267699, SMAD4, ENSG00000289868, POLI, ENSG00000277324, C18orf54, STARD6, RAB27B, CCDC68, NARS1,
ATP8B1-AS1, ATP8B1, ALPK2, AC016229.1, RPLP0P12, PMAIP1, TNFRSF11A, AC064801.1, ZCCHC2, HMSD, DOK6, LINC01909, ENSG00000288828, CBLN2, LOC124904358, CYB5A, AC090398.2, CNDP2, TSHZ1, ZNF516-AS1, ZNF516, ZNF516-DT, ENSG00000276397, AC123786.3, ATP9B,
AC021594.2, SLC66A2, ADNP2, OR4G3P, ENSG00000282508, PLPP2, MIER2, C2CD4C, SHC2, BSG, ENSG00000267751, ENSG00000267036, FSTL3, PALM, R3HDM4, KISS1R, WDR18, GRIN3B, AC004528.1, TMEM259, RNU6-2, ABCA7, ENSG00000279753, ARHGAP45, GPX4,
SBNO2, ENSG00000267736, STK11, CIRBP, CIRBP-AS1, FAM174C, PWWP3A, ENSG00000248015, RPS15, C19orf25, REEP6, PCSK4, MBD3, UQCR11, ENSG00000267059, TCF3, ATP8B3, AC012615.4, KLF16, AC012615.1, CSNK1G2, BTBD2, ENSG00000275468, MKNK2, AP3D1,
DOT1L, PLEKHJ1, SF3A2, MIR6789, OAZ1, ENSG00000273734, LINGO3, AC092068.2, MIR7850, SGTA, ZNF555, ENSG00000288906, TLE6, GNA11, NFIC, MFSD12, AC005786.2, HMG20B, CACTIN, TJP3, ZFR2, DAPK3, EEF2, CREB3L3, SIRT6,
ANKRD24, YJU2, ENSG00000280247, MPND, SH3GL1, PLIN4, SEMA6B, MYDGF, PLIN3, PTPRS, SAFB2, SAFB, NRTN, ENSG00000289543, FUT5, RFX2, MLLT1, ALKBH7, KHSRP, SLC25A23, DENND1C, TNFSF14, C3, SH2D3A, ENSG00000269761,
INSR, MCOLN1, CAMSAP3, XAB2, PET100, ENSG00000268400, STXBP2, AC008763.1, TRAPPC5, AC010336.3, MAP2K7, AC010336.1, CTXN1, ENSG00000269139, TIMM44, AC010336.8, ELAVL1, ENSG00000289255, CD320, ENSG00000167774, RPS28, NDUFA7, MARCHF2, HNRNPM, ENSG00000279827,
ENSG00000267986, NFILZ, ZNF559, ZNF559-ZNF177, ZNF426, ZNF426-DT, ZNF561-AS1, ZNF562, ENSG00000266950, PIN1, PIN1-DT, COL5A3, SHFL, PPAN, PPAN-P2RY11, DNMT1, MRPL4, AC011511.3, ICAM1, RAVER1, AC114271.1, CDC37, MIR1181, ATG4D, CDKN2D,
ILF3, ILF3-DT, QTRT1, CARM1, SPC24, KANK2, ENSG00000267082, RGL3, PRKCSH, ODAD3, MIR7974, ZNF653, ENSG00000267477, ECSIT, ELOF1, AC008543.3, ZNF491, AC008543.5, ZNF763, ZNF433, ZNF433-AS1, ENSG00000214189, ENSG00000290812, ZNF44, ZNF563,
ZNF799, ENSG00000268744, ZNF709, ENSG00000269755, MAN2B1, WDR83, DHPS, ENSG00000285589, TRIR, HOOK2, AC018761.2, PRDX2, THSD8, RTBDN-AS1, MAST1, DNASE2, AC020934.2, GCDH, CALR, RAD23A, DAND5, ENSG00000267417, YJU2B, C19orf53, AC008686.1,
ZSWIM4, ENSG00000267582, ENSG00000267519, IL27RA, AC022098.2, C19orf67, ENSG00000141858, PRKACA, SMIM46, ASF1B, ADGRL1-AS1, PTGER1, TECR, DNAJB1, MIR639, HACL2, BRD4, LOC124904643, ENSG00000269516, TPM4, AP1M1, AC020911.3, SLC35E1, LOC105372295, MED26,
ENSG00000141979, SMIM7, ENSG00000268790, MYO9B, HAUS8, ANKLE1, ABHD8, ANO8, BST2, BISPR, TMEM221, AC010319.5, SLC27A1, COLGALT1, UNC13A, FCHO1, CCDC124, ARRDC2, ENSG00000273654, MAST3, RAB3A, AC005759.1, PDE4C, IQCN, JUND,
MIR3188, LSM4, GDF15, MIR3189, ISYNA1, FKBP8, KXD1, REX1BD, CRLF1, KLHL26, CRTC1, UPF1, GDF1, CERS1, HOMER3, NR2C2AP, TM6SF2, ENSG00000267629, GATAD2A, TSSK6, NDUFA13, ENSG00000258674, GMIP, ZNF14, ZNF626,
ENSG00000269110, ZNF714, ZNF738, ZNF100, ZNF43, ZNF724, ENSG00000269107, ENSG00000283201, AC092329.4, ZNF91, ZNF675, POP4, PLEKHF1, CCNE1, AC008798.2, PDCD5, ANKRD27, RGS9BP, NUDT19, ENSG00000267475, GPATCH1, LRP3, CEBPA, CEBPA-DT, CEBPG,
PEPD, CHST8, LSM14A, PDCD2L, UBA2, LOC124904695, LINC02965, GRAMD1A, ENSG00000269303, SCN1B, LGI4, ENSG00000221857, FXYD1, ENSG00000279619, USF2, HAMP, AC002511.1, ENSG00000288731, ENSG00000289246, AD000090.1, HAUS5, HAUS5-DT, ENSG00000226510, ARHGAP33, TEX14BP,
PRODH2, APLP1, NFKBID, HCST, ENSG00000280194, ENSG00000267786, SDHAF1, ALKBH6, ENSG00000248101, LOC101927572, WDR62, THAP8, TBCB, POLR2I, ENSG00000279504, ZNF382, ZNF790-AS1, ZNF585A, ZNF585B, ZFP30, ZNF607, ENSG00000267552, AC008395.1, C19orf33, YIF1B,
AC005625.1, MAP4K1-AS1, ACTN4, ENSG00000267375, AC104534.1, ECH1, RINL, FBXO17, AC010605.1, GMFG, SAMD4B, AC011445.2, ZFP36, PLEKHG2, RPS16, DLL3, EID2B, AC011500.3, EID2, FBL, TTC9B, AKT2, PLD3, C19orf47, PRX
